microRNA set: positive regulation of neutrophil chemotaxis
Species: Homo sapiens
Database: miEAA, miRPathDB GO Biological process mature

microRNAs (2):
- hsa-miR-199a-5p
- hsa-miR-22-3p
